microRNA set: response to intra-S DNA damage checkpoint signaling (GO:0072429)
Species: Mus musculus
Database: miEAA, GO Annotations indirect mature

microRNAs (2):
mmu-miR-324-3p mmu-miR-541-5p
